Organism: Xenopus laevis
Source: Xenbase phenotype annotations

Genes whose perturbation gives this phenotype (1):
- tbx20.L (T-box 20 L homeolog): mRNA injection PMID:14550786

Phenotype: abnormally duplicated cardiac mesoderm
Abnormal(ly) duplicated of cardiac mesoderm (Temporary definition).
Identifier: XPO:0115446
